# TG(15:0/18:3(9Z,12Z,15Z)/22:1(13Z))

Organism: Homo sapiens
Source: Harmonizome dataset HMDB Metabolites of Enzymes
Set type: metabolite
Association: protein-metabolite associations by manual literature curation
Measurement: association by literature curation

Genes (34):
APOE, APOC3, PNLIP, LPL, MGLL, APOA4, LIPC, DGAT1, MOGAT2, LIPF, CD36, PNLIPRP1, CPT1A, LIPE, CEL, CPT2, CETP, PNLIPRP2, MOGAT1, PLB1, APOB, LIPG, LIPA, DGAT2, MTTP,
PNPLA4, CES1, APOA5, P4HB, APOA1, PNPLA3, SLC27A1, CPT1B, MOGAT3

Link: http://www.hmdb.ca/metabolites/HMDB43639
